Organism: Homo sapiens
Source: miEAA, miRTarBase mature

microRNAs (1):
- hsa-miR-197-3p

microRNA set: PIPOX
